GO term: 7SK snRNA binding
Species: Macaca mulatta
Database: Gene Ontology annotations
Description: Binding to a 7SK small nuclear RNA (7SK snRNA).
Identifier: GO:0097322
Synonyms: 7SK small nuclear RNA binding
Parent terms: is a snRNA binding
Aspect: molecular function
Evidence codes: IBA biological aspect of ancestor; IEA electronic annotation

Genes annotated directly (2):
- HEXIM2 (HEXIM P-TEFb complex subunit 2): enables, IEA; IBA
- HEXIM1 (HEXIM P-TEFb complex subunit 1): enables, IBA; IEA

Genes annotated directly: enables, IEA (7):
- LARP7 (La ribonucleoprotein 7, transcriptional regulator)
- CELF3 (CUGBP Elav-like family member 3)
- CCNT1 (cyclin T1)
- CCNT2 (cyclin T2)
- MEPCE (methylphosphate capping enzyme)
- DDX21 (DExD-box helicase 21)
- CDK9 (cyclin dependent kinase 9)
